Organism: Escherichia coli K-12
Source: Gene Ontology annotations
Aspect: molecular function
Evidence codes: IBA biological aspect of ancestor; IDA direct assay; IEA electronic annotation

Genes annotated directly (6):
- cspA (cold shock protein CspA): enables, IDA PMID:8995247
- hrpB (RNA-dependent NTPase HrpB): enables, IDA PMID:30174149; IDA PMID:30190128; IBA
- hslR (heat shock protein Hsp15): enables, IDA PMID:9867837; IEA
- nfi (endonuclease V): enables, IBA
- rpsA (30S ribosomal subunit protein S1): enables, IDA PMID:22908248
- yejK (nucleoid-associated protein YejK): enables, IDA PMID:24043617; IBA

Further genes annotated to more specific terms (5):
cspE deaD pcnB proQ srmB

GO term: single-stranded RNA binding
Binding to single-stranded RNA.
Identifier: GO:0003727
Synonyms: ssRNA binding
Parent terms: is a RNA binding
Child terms with annotated genes: RNA strand annealing activity (3); RNA strand-exchange activity (1); poly-purine tract binding (3)
